negative regulation of translation in response to stress
Gallus gallus, Gene Ontology annotations

Any process that stops, prevents or reduces the rate of translation as a result of a stimulus indicating the organism is under stress.

Identifier: GO:0032055
Synonyms: down regulation of translation in response to stress; down-regulation of translation in response to stress; downregulation of translation in response to stress
Parent terms: is a negative regulation of translation; is a regulation of translation in response to stress
Child terms with annotated genes: negative regulation of translation in response to endoplasmic reticulum stress (1)
Aspect: biological process
Evidence codes: ISS sequence or structural similarity

Genes annotated directly (1):
- RNASE6 (ribonuclease A family member k6): involved in, ISS

Further genes annotated to more specific terms (1):
SESN2
